# skeletal muscle fiber degeneration

Organism: Mus musculus (genes given as human orthologs)
Source: Harmonizome dataset MPO Gene-Phenotype Associations
Set type: phenotype
Association: gene-phenotype associations from phenotyping studies of knockout mice
Measurement: association by various assays depending on phenotype

pathological deterioration of skeletal muscle fiber tissue, often accompanied by loss of function (Mammalian Phenotype Ontology, MP_0009412)

Genes (11):
- SGCB (sarcoglycan beta)
- DYSF (dysferlin)
- MYH4 (myosin heavy chain 4)
- DMD (dystrophin)
- CFL2 (cofilin 2)
- EPG5 (ectopic P-granules 5 autophagy tethering factor)
- LARGE1 (LARGE xylosyl- and glucuronyltransferase 1)
- PFKM (phosphofructokinase, muscle)
- FKRP (fukutin related protein)
- BAG3 (BAG cochaperone 3)
- MYOF (myoferlin)

Link: http://www.informatics.jax.org/searches/Phat.cgi?id=MP:0009412
